Disease: Bietti crystalline corneoretinal dystrophy
Species: Drosophila melanogaster
Database: Alliance of Genome Resources disease annotations
Description: A retinal degeneration that is characterized by crystals in the cornea, shiny deposits on the retina and progressive atrophy of the retina, choriocapillaris and choroid, has material basis in autosomal recessive inheritance of homozygous or compound heterozygous mutation in the CYP4V2 gene on chromosome 4q35.
Identifier: DOID:0050664
Synonyms: BCD; Bietti's crystalline corneoretinal dystrophy; Bietti's crystalline dystrophy; Bietti Crystalline Dystrophy; Bietti Crystalline Retinopathy; Bietti tapetoretinal degeneration with marginal corneal dystrophy
Parent terms: is a corneal dystrophy; is a retinal disease; is a retinal degeneration
Evidence codes: IEA electronic annotation

Associated genes (21):
- Cyp4p3 (Cytochrome P450 4p3): implicated via orthology, IEA based on CYP4V2 (Hsa), Cyp4v3 (Mmu), cyp-31A2 (Cel), cyp-31A3 (Cel)
- Cyp4s3 (Cytochrome P450 4s3): implicated via orthology, IEA based on CYP4V2 (Hsa), Cyp4v3 (Mmu)
- Cyp4e2 (Cytochrome P450 4e2): implicated via orthology, IEA based on CYP4V2 (Hsa), Cyp4v3 (Mmu)
- Cyp4d1 (Cytochrome P450 4d1): implicated via orthology, IEA based on CYP4V2 (Hsa), Cyp4v3 (Mmu), cyp-31A2 (Cel), cyp-31A3 (Cel)
- Cyp4ac3 (Cytochrome P450 4ac3): implicated via orthology, IEA based on CYP4V2 (Hsa), Cyp4v3 (Mmu), cyp-31A2 (Cel), cyp-31A3 (Cel)
- Cyp4p1 (Cytochrome P450 4p1): implicated via orthology, IEA based on CYP4V2 (Hsa), Cyp4v3 (Mmu), cyp-31A2 (Cel), cyp-31A3 (Cel)
- Cyp4g15 (Cytochrome P450 4g15): implicated via orthology, IEA based on CYP4V2 (Hsa), Cyp4v3 (Mmu)
- Cyp4ac1 (Cytochrome P450 4ac1): implicated via orthology, IEA based on CYP4V2 (Hsa), Cyp4v3 (Mmu), cyp-31A2 (Cel), cyp-31A3 (Cel)
- Cyp4d8 (Cytochrome P450 4d8): implicated via orthology, IEA based on CYP4V2 (Hsa), Cyp4v3 (Mmu)
- Cyp4p2 (Cytochrome P450 4p2): implicated via orthology, IEA based on CYP4V2 (Hsa), Cyp4v3 (Mmu), cyp-31A2 (Cel), cyp-31A3 (Cel)
- Cyp4e3 (Cytochrome P450 4e3): implicated via orthology, IEA based on CYP4V2 (Hsa), Cyp4v3 (Mmu)
- Cyp4e1 (Cytochrome P450 4e1): implicated via orthology, IEA based on CYP4V2 (Hsa), Cyp4v3 (Mmu)
- Cyp4ae1 (Cytochrome P450 4ae1): implicated via orthology, IEA based on CYP4V2 (Hsa)
- Cyp4aa1 (Cytochrome P450 4aa1): implicated via orthology, IEA based on CYP4V2 (Hsa)
- Cyp4d14 (Cytochrome P450 4d14): implicated via orthology, IEA based on CYP4V2 (Hsa), Cyp4v3 (Mmu), cyp-31A2 (Cel), cyp-31A3 (Cel)
- Cyp4d21 (Cytochrome P450 4d21): implicated via orthology, IEA based on CYP4V2 (Hsa), Cyp4v3 (Mmu)
- Cyp4d2 (Cytochrome P450 4d2): implicated via orthology, IEA based on CYP4V2 (Hsa), Cyp4v3 (Mmu), cyp-31A2 (Cel), cyp-31A3 (Cel)
- Cyp4ac2 (Cytochrome P450 4ac2): implicated via orthology, IEA based on CYP4V2 (Hsa), Cyp4v3 (Mmu), cyp-31A2 (Cel), cyp-31A3 (Cel)
- Cyp4d20 (Cytochrome P450 4d20): implicated via orthology, IEA based on CYP4V2 (Hsa), Cyp4v3 (Mmu)
- Cyp4g1 (Cytochrome P450 4g1): implicated via orthology, IEA based on CYP4V2 (Hsa), Cyp4v3 (Mmu)
- Cyp4c3 (Cytochrome P450 4c3): implicated via orthology, IEA based on CYP4V2 (Hsa), Cyp4v3 (Mmu), cyp-31A2 (Cel), cyp-31A3 (Cel)
